Elevated expression in Plasma cells (cell type)
Homo sapiens, Human Protein Atlas

Genes (532):
- IGHG4: (cell type enriched, 120.2 nCPM)
- FCRL5: (cell type enhanced, 350.1 nCPM)
- TXNDC5: (group enriched, 131.2 nCPM)
- KCNA3: (cell type enhanced, 125.1 nCPM)
- PRDX4: (cell type enhanced, 956.0 nCPM)
- CCR10 (C-C motif chemokine receptor 10): (cell type enhanced, 106.5 nCPM)
- CLMB: (cell type enhanced, 118.2 nCPM)
- STK4: (cell type enhanced, 411.8 nCPM)
- SLC1A4 (solute carrier family 1 member 4): (cell type enhanced, 110.1 nCPM)
- H1-10: (cell type enhanced, 702.4 nCPM)
- BRSK1: (cell type enhanced, 26.1 nCPM)
- FNDC3A: (cell type enhanced, 1164.0 nCPM)
- H1-3: (cell type enhanced, 227.5 nCPM)
- IGHV3-23: (cell type enriched, 105.1 nCPM)
- SEL1L3: (cell type enhanced, 640.3 nCPM)
- ACOXL: (cell type enhanced, 233.4 nCPM)
- IGHV3-48: (cell type enriched, 15.5 nCPM)
- H2BC14: (cell type enhanced, 4.2 nCPM)
- AC233755.2: (cell type enriched, 27.7 nCPM)
- SUB1: (cell type enhanced, 1720.3 nCPM)
- SEC61B: (cell type enhanced, 1331.0 nCPM)
- IGLV9-49: (group enriched, 4.0 nCPM)
- LAX1: (cell type enhanced, 103.0 nCPM)
- SRPRA (SRP receptor subunit alpha): (cell type enhanced, 202.1 nCPM)
- IGHV3-64D: (group enriched, 2.0 nCPM)
- FCGR2B: (cell type enhanced, 72.4 nCPM)
- ENSG00000265118: (cell type enhanced, 1.3 nCPM)
- IGKV1-6: (cell type enriched, 30.5 nCPM)
- RABAC1: (cell type enhanced, 712.6 nCPM)
- PSMB9: (cell type enhanced, 107.9 nCPM)
- IGLV6-57: (cell type enriched, 237.1 nCPM)
- MEI1: (cell type enhanced, 219.5 nCPM)
- CHPF (chondroitin polymerizing factor): (cell type enhanced, 116.0 nCPM)
- SNAI3: (cell type enhanced, 21.6 nCPM)
- IGLC3: (cell type enriched, 25604.9 nCPM)
- IGHG1: (cell type enriched, 2491.1 nCPM)
- IGHV1-3: (group enriched, 5.4 nCPM)
- IGKV1-27: (group enriched, 11.3 nCPM)
- CIBAR2: (cell type enhanced, 54.1 nCPM)
- HASPIN: (cell type enhanced, 3.4 nCPM)
- IGHG3: (cell type enriched, 329.1 nCPM)
- IGHV5-51: (cell type enriched, 51.6 nCPM)
- OR2AG2: (cell type enhanced, 3.2 nCPM)
- POU2F2: (cell type enhanced, 145.3 nCPM)
- TBC1D10C: (cell type enhanced, 29.7 nCPM)
- RHNO1: (cell type enhanced, 1.7 nCPM)
- CD70: (cell type enhanced, 36.1 nCPM)
- H2BC10: (cell type enhanced, 5.1 nCPM)
- TBCEL-TECTA: (cell type enhanced, 2.7 nCPM)
- NLRP14: (cell type enhanced, 5.8 nCPM)
- CYBA: (cell type enhanced, 2874.8 nCPM)
- IGHD: (cell type enriched, 1545.7 nCPM)
- IGKV2D-30: (cell type enriched, 4.1 nCPM)
- IGHV3-20: (cell type enriched, 1.7 nCPM)
- LY9: (cell type enhanced, 124.2 nCPM)
- SLAMF1: (cell type enhanced, 133.4 nCPM)
- IGHV4-39: (group enriched, 26.8 nCPM)
- FCRL2: (group enriched, 55.3 nCPM)
- KLHL6: (cell type enhanced, 284.5 nCPM)
- ATG5: (cell type enhanced, 441.5 nCPM)
- CD79A (CD79a molecule): (group enriched, 686.7 nCPM)
- IKZF3 (IKAROS family zinc finger 3): (group enriched, 207.3 nCPM)
- HYOU1: (cell type enhanced, 36.5 nCPM)
- IGFLR1: (cell type enhanced, 9.9 nCPM)
- H2AC13: (cell type enhanced, 12.1 nCPM)
- MYDGF: (cell type enhanced, 792.8 nCPM)
- PRDM1 (PR/SET domain 1): (group enriched, 814.6 nCPM)
- PIM2 (Pim-2 proto-oncogene, serine/threonine kinase): (cell type enriched, 420.8 nCPM)
- HM13: (cell type enhanced, 496.7 nCPM)
- HSPA5: (cell type enhanced, 1402.5 nCPM)
- PAIP2B: (cell type enhanced, 98.2 nCPM)
- IGHV6-1: (cell type enriched, 8.2 nCPM)
- GLCCI1 (glucocorticoid induced 1): (cell type enhanced, 789.3 nCPM)
- KRTCAP2: (cell type enhanced, 131.1 nCPM)
- CD27 (CD27 molecule): (cell type enriched, 471.6 nCPM)
- IL2RG: (cell type enhanced, 9.3 nCPM)
- MXD3: (cell type enhanced, 46.8 nCPM)
- SSR2: (cell type enhanced, 657.6 nCPM)
- PRDM15 (PR/SET domain 15): (cell type enhanced, 33.0 nCPM)
- SLC2A7: (cell type enhanced, 5.9 nCPM)
- H1-4: (cell type enhanced, 160.2 nCPM)
- UTS2R (urotensin 2 receptor): (cell type enhanced, 1.9 nCPM)
- SNX32 (sorting nexin 32): (cell type enhanced, 73.4 nCPM)
- ELL2 (elongation factor for RNA polymerase II 2): (cell type enhanced, 1499.4 nCPM)
- ITGA8: (cell type enhanced, 105.9 nCPM)
- DCPS: (cell type enhanced, 87.1 nCPM)
- H2BC5: (cell type enhanced, 189.7 nCPM)
- NLRP7: (cell type enhanced, 2.2 nCPM)
- CLCC1: (cell type enhanced, 19.9 nCPM)
- HERPUD1: (cell type enhanced, 2701.2 nCPM)
- IGHV1-24: (cell type enhanced, 7.5 nCPM)
- SNX22: (cell type enhanced, 24.0 nCPM)
- APOBEC3G: (cell type enhanced, 81.9 nCPM)
- CEP128: (cell type enhanced, 461.2 nCPM)
- H2AC21: (cell type enhanced, 6.9 nCPM)
- TRIM5: (cell type enhanced, 99.2 nCPM)
- MTHFD2: (cell type enhanced, 153.3 nCPM)
- LAMP5: (cell type enhanced, 31.2 nCPM)
- OR10A2: (cell type enhanced, 1.6 nCPM)
- SLAMF7: (cell type enhanced, 395.3 nCPM)
- CCDC167: (cell type enhanced, 167.3 nCPM)
- CHAC2: (cell type enhanced, 35.8 nCPM)
- BMF: (cell type enhanced, 34.0 nCPM)
- H4C6: (cell type enhanced, 5.2 nCPM)
- H2AC11: (cell type enhanced, 41.1 nCPM)
- RAB30: (cell type enhanced, 211.3 nCPM)
- SSTR3: (cell type enhanced, 1.8 nCPM)
- MYBL2: (cell type enhanced, 117.9 nCPM)
- CHODL: (cell type enhanced, 82.2 nCPM)
- IL5RA (interleukin 5 receptor subunit alpha): (cell type enhanced, 39.7 nCPM)
- IGHV3-13 (immunoglobulin heavy variable 3-13): (cell type enriched, 2.7 nCPM)
- RHOH: (cell type enhanced, 723.3 nCPM)
- MAP4K1: (cell type enhanced, 20.6 nCPM)
- IGLV5-48: (cell type enriched, 9.8 nCPM)
- SIT1: (cell type enhanced, 17.8 nCPM)
- IGLV1-51: (group enriched, 7.2 nCPM)
- SPCS2: (cell type enhanced, 1130.8 nCPM)
- IGKV1-5: (cell type enriched, 164.3 nCPM)
- H2BC3: (cell type enhanced, 7.0 nCPM)
- VOPP1: (cell type enhanced, 728.9 nCPM)
- BHLHA15: (cell type enhanced, 51.6 nCPM)
- ITGB7: (cell type enhanced, 69.6 nCPM)
- TNFRSF4: (cell type enhanced, 86.0 nCPM)
- DNAAF1: (cell type enhanced, 146.9 nCPM)
- CHST2: (cell type enhanced, 65.7 nCPM)
- BMP6: (cell type enhanced, 349.3 nCPM)
- HSPA13: (cell type enhanced, 126.3 nCPM)
- SHISAL2A: (cell type enhanced, 16.4 nCPM)
- BRCA2: (cell type enhanced, 68.6 nCPM)
- ST8SIA4: (cell type enhanced, 192.0 nCPM)
- SLAMF6: (cell type enhanced, 20.3 nCPM)
- IGLV2-18 (immunoglobulin lambda variable 2-18): (cell type enriched, 7.4 nCPM)
- H2BC7: (cell type enhanced, 14.6 nCPM)
- IGHV3-73: (cell type enriched, 107.5 nCPM)
- GAB1: (cell type enhanced, 745.2 nCPM)
- SLC35B1 (solute carrier family 35 member B1): (cell type enhanced, 139.0 nCPM)
- HLA-E: (cell type enhanced, 120.6 nCPM)
- IGLV10-54 (immunoglobulin lambda variable 10-54): (cell type enriched, 13.8 nCPM)
- IGKV4-1: (cell type enriched, 892.7 nCPM)
- LMAN1: (cell type enhanced, 575.4 nCPM)
- IGHV3-66: (cell type enriched, 12.5 nCPM)
- OSBPL3: (cell type enhanced, 481.0 nCPM)
- ISG20 (interferon stimulated exonuclease gene 20): (cell type enhanced, 1104.9 nCPM)
- IGKC: (cell type enriched, 2433.8 nCPM)
- IGHV3-11: (group enriched, 12.3 nCPM)
- EHMT1 (euchromatic histone lysine methyltransferase 1): (cell type enhanced, 516.6 nCPM)
- IGLV3-16: (cell type enhanced, 1.6 nCPM)
- APOBEC3C: (cell type enhanced, 3.3 nCPM)
- LSP1: (cell type enhanced, 26.2 nCPM)
- IGLV7-46: (cell type enriched, 18.8 nCPM)
- CPNE5: (cell type enhanced, 159.0 nCPM)
- BTN3A2: (cell type enhanced, 101.9 nCPM)
- GRK6: (cell type enhanced, 81.3 nCPM)
- CCDC163: (cell type enhanced, 8.3 nCPM)
- TNFRSF17: (cell type enriched, 566.5 nCPM)
- CCNI2: (cell type enhanced, 13.1 nCPM)
- IGLV2-8: (cell type enriched, 88.3 nCPM)
- MEF2C: (cell type enhanced, 712.5 nCPM)
- IGHV2-5: (cell type enhanced, 14.7 nCPM)
- ADA2: (cell type enhanced, 116.4 nCPM)
- BGLAP: (cell type enhanced, 4.8 nCPM)
- IGKV3D-15: (cell type enriched, 2.3 nCPM)
- XBP1: (cell type enhanced, 2196.4 nCPM)
- SLC7A5: (cell type enhanced, 292.2 nCPM)
- IGHV1-18 (immunoglobulin heavy variable 1-18): (cell type enriched, 30.5 nCPM)
- ERN1: (cell type enhanced, 519.1 nCPM)
- CLIC4: (cell type enhanced, 613.3 nCPM)
- IGHV3-33: (cell type enriched, 64.0 nCPM)
- SERPINB9: (cell type enhanced, 291.6 nCPM)
- P2RX1 (purinergic receptor P2X 1): (cell type enhanced, 135.0 nCPM)
- RAC2: (cell type enhanced, 190.9 nCPM)
- CCDC69: (cell type enhanced, 146.8 nCPM)
- SYNE3: (cell type enhanced, 93.0 nCPM)
- ASTL (astacin like metalloendopeptidase): (cell type enhanced, 39.5 nCPM)
- P2RX5: (cell type enhanced, 1.2 nCPM)
- IGHV1-58: (cell type enhanced, 2.3 nCPM)
- EDEM2: (cell type enhanced, 95.1 nCPM)
- GPR176: (cell type enhanced, 52.8 nCPM)
- IGLV3-27: (cell type enriched, 5.3 nCPM)
- S1PR4: (cell type enhanced, 26.0 nCPM)
- HIPK2: (cell type enhanced, 825.1 nCPM)
- TRAM2: (cell type enhanced, 142.8 nCPM)
- FICD: (cell type enhanced, 45.1 nCPM)
- IGHV3OR15-7: (cell type enriched, 1.3 nCPM)
- H2AC20: (cell type enhanced, 95.0 nCPM)
- FUT8: (cell type enhanced, 632.2 nCPM)
- SLC17A9: (cell type enhanced, 49.6 nCPM)
- CCR2 (C-C motif chemokine receptor 2): (group enriched, 32.2 nCPM)
- LIMD2: (cell type enhanced, 1.9 nCPM)
- H2AC14: (cell type enhanced, 55.8 nCPM)
- RRM2: (cell type enhanced, 117.5 nCPM)
- SLC2A5: (cell type enhanced, 38.7 nCPM)
- EMP3: (cell type enhanced, 382.9 nCPM)
- E2F5 (E2F transcription factor 5): (cell type enhanced, 61.4 nCPM)
- NDUFAF6: (cell type enhanced, 525.6 nCPM)
- TERT: (cell type enhanced, 5.4 nCPM)
- GPRC5D (G protein-coupled receptor class C group 5 member D): (cell type enhanced, 37.8 nCPM)
- APOBEC3H: (cell type enhanced, 4.7 nCPM)
- IGLV3-25: (cell type enhanced, 24.0 nCPM)
- SYVN1: (cell type enhanced, 97.5 nCPM)
- NOPCHAP1 (NOP protein chaperone 1): (cell type enhanced, 126.6 nCPM)
- IGLV1-40: (cell type enhanced, 7.5 nCPM)
- POLQ: (cell type enhanced, 45.3 nCPM)
- IRF4: (cell type enhanced, 360.5 nCPM)
- P2RY10: (group enriched, 64.3 nCPM)
- CTHRC1: (cell type enhanced, 76.4 nCPM)
- KLHL14: (cell type enhanced, 57.5 nCPM)
- IGHV7-81: (group enriched, 1.4 nCPM)
- ALDH1L2: (cell type enhanced, 74.7 nCPM)
- H2AC15: (cell type enhanced, 14.8 nCPM)
- PHF19 (PHD finger protein 19): (cell type enhanced, 41.8 nCPM)
- NCOA3: (cell type enhanced, 860.5 nCPM)
- IGLC2: (cell type enriched, 62189.1 nCPM)
- DERL3: (cell type enriched, 800.5 nCPM)
- SELENOS: (cell type enhanced, 627.3 nCPM)
- PELI1: (cell type enhanced, 1723.1 nCPM)
- QPCTL: (cell type enhanced, 33.3 nCPM)
- IGKV1D-16: (group enriched, 2.4 nCPM)
- IGHV3-30 (immunoglobulin heavy variable 3-30): (cell type enriched, 11.3 nCPM)
- RNF122: (cell type enhanced, 65.2 nCPM)
- DERL1: (cell type enhanced, 255.1 nCPM)
- IGKV1D-17: (cell type enriched, 15.6 nCPM)
- SLC30A10: (cell type enhanced, 218.5 nCPM)
- IGKV2-24: (cell type enriched, 1.4 nCPM)
- IGKV3-11: (cell type enhanced, 18.8 nCPM)
- EVI2B: (cell type enhanced, 184.7 nCPM)
- KCNN3: (cell type enhanced, 119.1 nCPM)
- CLPTM1L: (cell type enhanced, 267.3 nCPM)
- IGHV3-64: (cell type enriched, 2.4 nCPM)
- FBXW7: (cell type enhanced, 1258.6 nCPM)
- ADGRG5 (adhesion G protein-coupled receptor G5): (cell type enhanced, 41.2 nCPM)
- WDR74: (cell type enhanced, 199.1 nCPM)
- SPCS1: (cell type enhanced, 1111.6 nCPM)
- KLHDC7B: (cell type enhanced, 4.6 nCPM)
- PTPN1: (cell type enhanced, 605.6 nCPM)
- BUB1: (cell type enhanced, 44.6 nCPM)
- TMEM107: (cell type enhanced, 179.8 nCPM)
- MANEA: (cell type enhanced, 129.9 nCPM)
- BCL2L11: (cell type enhanced, 364.2 nCPM)
- H2BC4: (cell type enhanced, 114.0 nCPM)
- RAB39B: (cell type enhanced, 13.5 nCPM)
- GYPC: (cell type enhanced, 234.4 nCPM)
- IGLC7: (group enriched, 773.0 nCPM)
- IGHV4-34: (group enriched, 8.1 nCPM)
- TRAM1 (translocation associated membrane protein 1): (cell type enhanced, 628.4 nCPM)
- IGHA2: (cell type enriched, 8042.5 nCPM)
- TXNDC15: (cell type enhanced, 283.6 nCPM)
- PREB: (cell type enhanced, 75.9 nCPM)
- IGKV1-12: (cell type enriched, 47.7 nCPM)
- H3C2: (cell type enhanced, 33.1 nCPM)
- IGHV3-21: (cell type enriched, 18.8 nCPM)
- IGHG2: (cell type enriched, 1009.8 nCPM)
- TMEM156: (cell type enhanced, 271.0 nCPM)
- CRYBA4: (cell type enhanced, 4.8 nCPM)
- SELENOK: (cell type enhanced, 736.3 nCPM)
- IGLV3-9 (immunoglobulin lambda variable 3-9): (group enriched, 7.7 nCPM)
- TPTE2: (cell type enhanced, 36.2 nCPM)
- RGS1: (cell type enhanced, 439.5 nCPM)
- CXCR4: (cell type enhanced, 333.1 nCPM)
- MZB1 (marginal zone B and B1 cell specific protein): (cell type enriched, 4016.9 nCPM)
- DUSP5: (cell type enhanced, 430.6 nCPM)
- BFSP2 (beaded filament structural protein 2): (cell type enriched, 148.5 nCPM)
- TPD52: (cell type enhanced, 386.3 nCPM)
- ADAM19: (cell type enhanced, 215.7 nCPM)
- CTSW (cathepsin W): (cell type enhanced, 78.1 nCPM)
- CGAS: (cell type enhanced, 66.4 nCPM)
- TXNDC11: (cell type enhanced, 588.1 nCPM)
- CHST15: (cell type enhanced, 150.1 nCPM)
- PPIB: (cell type enhanced, 1608.1 nCPM)
- SDF2L1: (cell type enhanced, 761.6 nCPM)
- SPATS2: (cell type enhanced, 440.6 nCPM)
- SRM: (cell type enhanced, 336.4 nCPM)
- IGKV1-8: (cell type enriched, 5.1 nCPM)
- CYTH4: (cell type enhanced, 42.7 nCPM)
- KLF2: (cell type enhanced, 683.2 nCPM)
- ZYG11A: (cell type enhanced, 13.2 nCPM)
- RUBCN: (cell type enhanced, 171.0 nCPM)
- NUGGC: (group enriched, 150.6 nCPM)
- FCRL4: (group enriched, 1.6 nCPM)
- IGHV1-69-2: (cell type enriched, 1.3 nCPM)
- DDOST: (cell type enhanced, 320.2 nCPM)
- CDK14: (cell type enhanced, 738.2 nCPM)
- IGHV4-4: (cell type enriched, 32.3 nCPM)
- TNFRSF13B: (group enriched, 177.0 nCPM)
- IGLL5: (cell type enriched, 4048.5 nCPM)
- ZNF215 (zinc finger protein 215): (cell type enriched, 177.8 nCPM)
- SEL1L: (cell type enhanced, 355.6 nCPM)
- PECAM1: (cell type enhanced, 166.4 nCPM)
- IGKV3-20: (cell type enriched, 57.6 nCPM)
- IGKV6-21: (cell type enhanced, 1.5 nCPM)
- LTK: (cell type enhanced, 7.9 nCPM)
- FKBP11: (cell type enriched, 1300.2 nCPM)
- RASGRP3: (cell type enhanced, 284.2 nCPM)
- POLR1E: (cell type enhanced, 49.6 nCPM)
- LRRK1: (cell type enhanced, 257.9 nCPM)
- AC141272.1: (cell type enriched, 1.1 nCPM)
- SH2B2: (cell type enhanced, 37.4 nCPM)
- RPN2: (cell type enhanced, 576.8 nCPM)
- TMEM243: (cell type enhanced, 208.6 nCPM)
- ENSG00000289809: (cell type enhanced, 126.2 nCPM)
- FXN: (cell type enhanced, 4.7 nCPM)
- PNOC: (cell type enhanced, 100.4 nCPM)
- SELPLG: (cell type enhanced, 66.3 nCPM)
- ZFP69B: (cell type enhanced, 7.3 nCPM)
- H2AC16: (cell type enhanced, 34.2 nCPM)
- JSRP1: (group enriched, 282.8 nCPM)
- BTN3A1: (cell type enhanced, 57.4 nCPM)
- SPCS3: (cell type enhanced, 825.1 nCPM)
- IGKV2D-29: (cell type enriched, 35.1 nCPM)
- H2AC12: (cell type enhanced, 33.6 nCPM)
- SHCBP1: (cell type enhanced, 49.2 nCPM)
- UBE2J1: (cell type enhanced, 780.0 nCPM)
- C11orf24: (cell type enhanced, 74.6 nCPM)
- IGKV2D-24: (cell type enriched, 3.4 nCPM)
- DNAJB9: (cell type enhanced, 397.8 nCPM)
- ARSA: (cell type enhanced, 85.3 nCPM)
- CYRIA: (cell type enhanced, 358.8 nCPM)
- FCRLA: (cell type enhanced, 15.5 nCPM)
- TEX14: (cell type enhanced, 1046.3 nCPM)
- IGLV3-1 (immunoglobulin lambda variable 3-1): (cell type enriched, 301.5 nCPM)
- PLA2G2D: (cell type enhanced, 12.6 nCPM)
- ERLEC1: (cell type enhanced, 464.1 nCPM)
- GLA (galactosidase alpha): (cell type enhanced, 265.2 nCPM)
- BTLA: (cell type enhanced, 32.6 nCPM)
- IGKV1D-13: (group enriched, 16.2 nCPM)
- TRIB1: (cell type enhanced, 255.2 nCPM)
- PIF1 (PIF1 5'-to-3' DNA helicase): (cell type enhanced, 19.9 nCPM)
- PLPP5: (cell type enhanced, 303.7 nCPM)
- IGKV3D-11: (cell type enriched, 6.8 nCPM)
- IGKV1-16: (group enriched, 8.1 nCPM)
- TRPV3: (cell type enhanced, 34.0 nCPM)
- H2AC4 (H2A clustered histone 4): (cell type enhanced, 6.2 nCPM)
- DNAH8: (cell type enhanced, 16.2 nCPM)
- COMMD3-BMI1: (cell type enhanced, 1.1 nCPM)
- SKA1: (cell type enhanced, 1.4 nCPM)
- RGPD2: (cell type enhanced, 20.2 nCPM)
- TASL: (cell type enhanced, 61.3 nCPM)
- IFNAR2: (cell type enhanced, 73.3 nCPM)
- GMPPB: (cell type enhanced, 113.1 nCPM)
- P2RY8: (cell type enhanced, 209.7 nCPM)
- EDEM1: (cell type enhanced, 192.2 nCPM)
- TRAF3: (cell type enhanced, 528.1 nCPM)
- BLNK: (cell type enhanced, 208.7 nCPM)
- MLKL: (cell type enhanced, 58.0 nCPM)
- IGLV3-21: (cell type enriched, 83.5 nCPM)
- CASP10: (cell type enhanced, 137.8 nCPM)
- IGHV2-70: (cell type enhanced, 2.9 nCPM)
- BEX5 (brain expressed X-linked 5): (cell type enhanced, 67.7 nCPM)
- H3C12 (H3 clustered histone 12): (cell type enhanced, 40.8 nCPM)
- HSH2D: (cell type enhanced, 227.2 nCPM)
- TSHR: (cell type enhanced, 75.7 nCPM)
- CD180: (cell type enhanced, 50.2 nCPM)
- ICAM2: (cell type enhanced, 136.1 nCPM)
- ATP8B2: (cell type enhanced, 51.3 nCPM)
- RAPGEF1: (cell type enhanced, 1122.2 nCPM)
- SEC24A: (cell type enhanced, 251.2 nCPM)
- ABCB9: (cell type enhanced, 134.7 nCPM)
- ITGAL: (cell type enhanced, 56.2 nCPM)
- STARD5: (cell type enhanced, 39.9 nCPM)
- ATAD3C (ATPase family AAA domain containing 3C): (cell type enhanced, 24.8 nCPM)
- IGLV1-47: (cell type enriched, 88.9 nCPM)
- CLDN14: (cell type enhanced, 17.7 nCPM)
- TMEM208: (cell type enhanced, 268.5 nCPM)
- IGLV2-14: (cell type enriched, 179.6 nCPM)
- BTK: (cell type enhanced, 60.7 nCPM)
- IGLV4-69: (group enriched, 37.4 nCPM)
- KNTC1 (kinetochore associated 1): (cell type enhanced, 73.3 nCPM)
- SLC39A7: (cell type enhanced, 33.5 nCPM)
- NXPE3: (cell type enhanced, 130.9 nCPM)
- THEMIS2: (cell type enhanced, 88.8 nCPM)
- PDIA6: (cell type enhanced, 859.0 nCPM)
- DNAJB11: (cell type enhanced, 98.1 nCPM)
- NPIPB2: (cell type enhanced, 39.6 nCPM)
- OVOL3: (cell type enhanced, 3.0 nCPM)
- TATDN2: (cell type enhanced, 1.9 nCPM)
- ADM2: (cell type enhanced, 8.2 nCPM)
- ITM2C: (cell type enhanced, 656.7 nCPM)
- GFI1: (cell type enhanced, 9.6 nCPM)
- TRAF3IP3: (cell type enhanced, 67.9 nCPM)
- IGHV3-53: (cell type enriched, 1.7 nCPM)
- SLFN11: (cell type enhanced, 59.4 nCPM)
- BIRC3: (cell type enhanced, 500.4 nCPM)
- CD38: (cell type enhanced, 469.1 nCPM)
- OAS2: (cell type enhanced, 22.3 nCPM)
- HSD17B8: (cell type enhanced, 59.4 nCPM)
- IGHV4-59: (cell type enhanced, 24.5 nCPM)
- HLA-B: (cell type enhanced, 178.0 nCPM)
- H2BC8 (H2B clustered histone 8): (cell type enhanced, 32.5 nCPM)
- DIPK1A: (cell type enhanced, 288.0 nCPM)
- IGHV3-43 (immunoglobulin heavy variable 3-43): (cell type enriched, 29.0 nCPM)
- PIK3CG (phosphatidylinositol-4,5-bisphosphate 3-kinase catalytic subunit gamma): (cell type enhanced, 146.5 nCPM)
- KIF18B: (cell type enhanced, 12.1 nCPM)
- IGLV5-45: (cell type enhanced, 3.9 nCPM)
- SPAG4: (cell type enhanced, 343.5 nCPM)
- IGHV3-72: (cell type enriched, 7.6 nCPM)
- CYTIP: (cell type enhanced, 515.3 nCPM)
- ENO3: (cell type enhanced, 82.2 nCPM)
- DNAJC1: (cell type enhanced, 775.4 nCPM)
- IL12RB1: (cell type enhanced, 12.8 nCPM)
- ISL2: (cell type enhanced, 4.7 nCPM)
- NOX3 (NADPH oxidase 3): (cell type enhanced, 4.5 nCPM)
- IGHV1-46: (group enriched, 10.8 nCPM)
- IGLV3-10: (group enriched, 18.1 nCPM)
- EIF2AK3: (cell type enhanced, 941.1 nCPM)
- IGHV1-69D: (cell type enriched, 25.1 nCPM)
- IGHV2-26: (cell type enriched, 1.8 nCPM)
- PDK1: (cell type enhanced, 297.8 nCPM)
- ST6GAL1: (cell type enhanced, 1276.2 nCPM)
- TAPBPL: (cell type enhanced, 64.7 nCPM)
- CCND2: (cell type enhanced, 53.2 nCPM)
- NT5DC2 (5'-nucleotidase domain containing 2): (cell type enhanced, 64.4 nCPM)
- CD19: (cell type enhanced, 19.5 nCPM)
- PDE4B: (cell type enhanced, 892.7 nCPM)
- STAP1: (cell type enhanced, 186.0 nCPM)
- GPX7: (cell type enhanced, 39.0 nCPM)
- IGHV3-49 (immunoglobulin heavy variable 3-49): (cell type enriched, 30.8 nCPM)
- POU2AF1: (cell type enhanced, 538.2 nCPM)
- CD48: (cell type enhanced, 189.4 nCPM)
- ODAPH: (cell type enhanced, 9.3 nCPM)
- EAF2: (cell type enhanced, 365.5 nCPM)
- LPXN (leupaxin): (cell type enhanced, 184.0 nCPM)
- MAN1A1: (cell type enhanced, 754.7 nCPM)
- H2BC15: (cell type enhanced, 62.3 nCPM)
- SASH3: (cell type enhanced, 27.5 nCPM)
- B2M: (cell type enhanced, 3861.8 nCPM)
- FNDC3B: (cell type enhanced, 1963.7 nCPM)
- IGHV7-4-1: (cell type enriched, 1.3 nCPM)
- TCF3: (cell type enhanced, 96.0 nCPM)
- IGHV4-61: (group enriched, 4.0 nCPM)
- SLC35F2: (cell type enhanced, 85.8 nCPM)
- SCGB1D1 (secretoglobin family 1D member 1): (cell type enhanced, 7.9 nCPM)
- B4GALT3: (cell type enhanced, 76.1 nCPM)
- SEC24D: (cell type enhanced, 394.5 nCPM)
- IGHA1: (cell type enriched, 9025.7 nCPM)
- IL23A (interleukin 23 subunit alpha): (cell type enhanced, 17.1 nCPM)
- IGLV7-43 (immunoglobulin lambda variable 7-43): (cell type enhanced, 1.4 nCPM)
- ALG5: (cell type enhanced, 237.6 nCPM)
- SLC38A5: (cell type enhanced, 71.3 nCPM)
- IKBIP: (cell type enhanced, 107.5 nCPM)
- USP48: (cell type enhanced, 436.5 nCPM)
- H4C8: (cell type enhanced, 54.7 nCPM)
- TSC22D3: (cell type enhanced, 1189.8 nCPM)
- IGHV5-10-1: (cell type enriched, 4.7 nCPM)
- IGHV3-74: (cell type enriched, 19.6 nCPM)
- PDIA4: (cell type enhanced, 448.1 nCPM)
- MANF: (cell type enhanced, 614.3 nCPM)
- IGHV3-15: (cell type enriched, 470.3 nCPM)
- GNG7: (cell type enhanced, 789.3 nCPM)
- HMCES: (cell type enhanced, 225.9 nCPM)
- MKI67 (marker of proliferation Ki-67): (cell type enhanced, 84.6 nCPM)
- TBC1D9: (cell type enhanced, 288.9 nCPM)
- TIFA: (cell type enhanced, 121.2 nCPM)
- DCC: (cell type enhanced, 382.2 nCPM)
- IL26: (cell type enhanced, 13.2 nCPM)
- H1-2: (cell type enhanced, 486.5 nCPM)
- IGHV1-2: (cell type enriched, 16.9 nCPM)
- CDV3: (cell type enhanced, 377.8 nCPM)
- DUSP2: (cell type enhanced, 223.7 nCPM)
- HSP90B1: (cell type enhanced, 3857.6 nCPM)
- RPL22L1: (cell type enhanced, 452.8 nCPM)
- KCNA2 (potassium voltage-gated channel subfamily A member 2): (cell type enhanced, 17.5 nCPM)
- IGLV2-11: (group enriched, 50.5 nCPM)
- APOBEC3B: (cell type enhanced, 4.9 nCPM)
- BUB1B (BUB1 mitotic checkpoint serine/threonine kinase B): (cell type enhanced, 18.4 nCPM)
- CRELD2: (cell type enhanced, 364.0 nCPM)
- TENT5C: (cell type enhanced, 737.7 nCPM)
- ZNF460: (cell type enhanced, 54.6 nCPM)
- OR6A2: (cell type enhanced, 3.8 nCPM)
- RHBDD1: (cell type enhanced, 261.2 nCPM)
- ZBP1: (cell type enhanced, 180.7 nCPM)
- IGLV1-44: (cell type enhanced, 23.0 nCPM)
- IL10RA: (cell type enhanced, 87.3 nCPM)
- JCHAIN: (cell type enriched, 61470.3 nCPM)
- H4C16: (cell type enhanced, 19.2 nCPM)
- TP53INP1 (tumor protein p53 inducible nuclear protein 1): (cell type enhanced, 471.9 nCPM)
- TP73: (cell type enhanced, 22.5 nCPM)
- IL21R: (cell type enhanced, 21.4 nCPM)
- BTN2A2: (cell type enhanced, 44.0 nCPM)
- IGLV2-23: (cell type enriched, 62.2 nCPM)
- CASP3: (cell type enhanced, 151.3 nCPM)
- DDIAS: (cell type enhanced, 21.7 nCPM)
- IKZF1: (cell type enhanced, 261.3 nCPM)
- KBTBD8: (cell type enhanced, 20.7 nCPM)
- SEC61A1: (cell type enhanced, 249.7 nCPM)
- IGKV1-9: (group enriched, 32.0 nCPM)
- IGLV4-60: (cell type enriched, 5.5 nCPM)
- ST6GALNAC4: (cell type enhanced, 87.0 nCPM)
- IGKV5-2: (cell type enriched, 2.5 nCPM)
- TOR3A: (cell type enhanced, 168.6 nCPM)
- CORO1A: (cell type enhanced, 131.5 nCPM)
- FNBP1 (formin binding protein 1): (cell type enhanced, 701.5 nCPM)
- DAPP1: (cell type enhanced, 186.7 nCPM)
- ERAP2 (endoplasmic reticulum aminopeptidase 2): (cell type enhanced, 99.7 nCPM)
- IGLV8-61: (cell type enriched, 12.8 nCPM)
- MIXL1: (group enriched, 16.2 nCPM)
- IGLV3-19: (group enriched, 32.4 nCPM)
- ENSG00000273047: (cell type enhanced, 7.1 nCPM)
- SSR4: (cell type enhanced, 6648.2 nCPM)
- EVI2A: (cell type enhanced, 23.7 nCPM)
- FAAH2: (cell type enhanced, 303.2 nCPM)
- IGHM: (group enriched, 485.8 nCPM)
- RASAL3: (cell type enhanced, 23.9 nCPM)
- HLA-DOB: (cell type enhanced, 1.7 nCPM)
- ANKRD28: (cell type enhanced, 3063.7 nCPM)
- MGAT2: (cell type enhanced, 68.4 nCPM)
- AIM2: (cell type enhanced, 67.6 nCPM)
- LOC102723407: (cell type enriched, 30.7 nCPM)
- SP140 (SP140 nuclear body protein): (cell type enhanced, 190.3 nCPM)
- SMPDL3B: (cell type enhanced, 31.5 nCPM)
- ICAM3 (intercellular adhesion molecule 3): (cell type enhanced, 211.8 nCPM)
- TNFRSF18: (cell type enhanced, 144.9 nCPM)
- EIF2AK4: (cell type enhanced, 345.9 nCPM)
- TRABD2A: (cell type enhanced, 161.2 nCPM)
- SSR3: (cell type enhanced, 1030.6 nCPM)
- IGKV3D-20: (cell type enhanced, 13.3 nCPM)
- SEC11C: (cell type enhanced, 1835.8 nCPM)
- C16orf54: (cell type enhanced, 63.3 nCPM)
- SSPN: (cell type enhanced, 132.0 nCPM)
- RRAD: (cell type enhanced, 258.9 nCPM)
- BTD: (cell type enhanced, 558.0 nCPM)
- SRPRB: (cell type enhanced, 206.3 nCPM)
- ITGA4: (cell type enhanced, 166.9 nCPM)
- GPR15: (group enriched, 24.6 nCPM)
- CYSLTR1: (cell type enhanced, 89.5 nCPM)
- CREB3L2: (cell type enhanced, 698.4 nCPM)
- WNT5B: (cell type enhanced, 157.9 nCPM)
- IGKV1-17: (cell type enhanced, 9.3 nCPM)
- STAT4: (cell type enhanced, 260.3 nCPM)
- H3C3: (cell type enhanced, 8.7 nCPM)
- CCDC88C: (cell type enhanced, 246.1 nCPM)
- IGHV3-7: (cell type enriched, 102.1 nCPM)
- WNT10A: (cell type enhanced, 28.7 nCPM)
